# RET (ret proto-oncogene)

Organism: Homo sapiens
Source: KEA3, ARCHS4.coexp library
Content: genes co-expressed with the kinase across public RNA-seq samples

Co-expressed genes (300):
ABCA3, ADAM22, ADAMTS19, ADAMTS9, ADGRL1, ADGRL2, AKT1, ALK, ANKRD52, AP1S1, APH1A, APPBP2, ARF3, ARHGAP35, ARVCF, ASS1, ATP9A, B4GALNT4, BAG6, BARX1, BCAS3, BEGAIN, BLTP2, BMP7, BRIP1,
CACNA1H, CACNA2D2, CACNG4, CAMSAP3, CASKIN2, CBX1, CBX2, CBX8, CCAR2, CCND1, CDC42BPB, CDH1, CDH24, CDK5R2, CELF3, CELSR2, CELSR3, CENPB, CEP44, CERS2, CHRNA3, CHRNA4, CHRNB2, CITED4, CLIP4,
CLTC, COL9A2, CPT1A, CRABP2, CRACD, CSDE1, CXXC5, CYB561, CYGB, CYP26B1, DBH, DBNDD1, DCAF7, DDC, DDX42, DHX40, DOK4, DOK7, DQX1, DRD2, DVL3, DYNLL2, E2F1, EEF1A2, EEF2,
EIF3B, EIF3C, EIF4G1, ELAVL4, EML5, ENSA, ESR1, ESRP2, FAM163A, FAM167A, FAM222A, FASN, FBXL19, FIBCD1, FKBP4, FNDC10, FOXA1, FOXK2, FTSJ3, FUS, G6PD, GAL, GATA2, GATA3, GCN1,
GDI1, GFRA1, GJD3, GNAS, GNB1, GNB2, GPRIN1, GREB1, GRHL2, GRINA, GSE1, GTF2I, GTF2IP4, GTF3C1, HAND2, HDGF, HEATR6, HID1, HIPK1, HNRNPAB, HR, HSPB1, IGSF3, ILF3, INPPL1,
INSM2, INSRR, INTS1, IPO4, IRX3, ISOC1, ITPK1, KCNH2, KCTD3, KDM5C, KIF21A, KIF26A, KIF26B, KIFC2, KLC2, KLHL13, KRT18, KRT19, KRT8, KRT80, L1CAM, LARP1, LLGL2, LMNB1, LRP3,
LRPPRC, LSM14B, MAB21L1, MAB21L2, MANEAL, MARCHF11, MAZ, MED13, MEF2D, MLPH, MTA1, MTCL2, MYBL2, MYCN, MYO5C, N4BP3, NACC1, NCOA3, NEFH, NHERF1, NOP9, NPDC1, NRAS, NRBP1, NSG2,
NUCKS1, NUMA1, P2RY2, PANK3, PCNX3, PHOX2A, PHOX2B, PIEZO1, PIK3R2, PLCG1, PLEKHA6, PLPPR3, PLXNA4, PODXL2, PPDPF, PPFIA3, PPM1G, PPP1R27, PRCC, PREX1, PRMT6, PRPH, PRRC2A, PRRC2B, PRRT4,
PRSS12, PSMD6, PTPA, RAD23B, RAI1, RECQL4, REPIN1, RGS4, RGS5, RIMS3, RIMS4, RPS6KB1, RTL1, RTL5, RUSC1, SACK1H, SAPCD2, SCAMP5, SCRIB, SEC16A, SEMA3C, SEMA4C, SETDB1, SEZ6L2, SF3B4,
SH3GLB2, SHD, SHOX2, SLC10A4, SLC18A1, SLC18A3, SLC27A4, SLC2A4RG, SLC39A6, SLC4A2, SLC6A2, SLC6A3, SLC9A2, SLIT3, SMARCA4, SMARCD2, SMG5, SNCG, SORCS1, SPDEF, SPTSSB, SREBF1, SSH3, STARD10, STMN3,
STRA6, STRN4, SULF2, SV2A, SV2C, SYTL2, TBC1D9, TBX3, TENM4, TH, TLX2, TMEM132A, TMEM229A, TMEM64, TNPO2, TOMM20, TRAF7, TRIM28, TRIM37, TRRAP, TUB, TWIST1, U2AF2, UBE2Q1, UBQLN4,
UBTF, ULK1, UNC5B, UNC5C, USP17L4, USP32, USP5, VAPB, VARS1, VAV2, VGF, WIZ, XBP1, XKR7, YBX1, YWHAG, ZBTB12, ZMIZ1, ZNF217, ZNF316, ZNF512B, ZNF664, ZNF704, ZNF768, ZNRF1
